Gene list: LINC01221
Species: Homo sapiens
Database: Enrichr library lncHUB lncRNA Co-Expression
Set type: genes whose expression correlates most with the named gene across public RNA-seq samples
Resource: https://amp.pharm.mssm.edu/lnchub/

Genes (100):
- MTRFR (mitochondrial translation release factor in rescue)
- LCK (LCK proto-oncogene, Src family tyrosine kinase)
- OR10R2 (olfactory receptor family 10 subfamily R member 2)
- NFATC3 (nuclear factor of activated T cells 3)
- CD1B (CD1b molecule)
- THEMIS (thymocyte selection associated)
- ARL5C (ARF like GTPase 5C)
- ACAP1 (ArfGAP with coiled-coil, ankyrin repeat and PH domains 1)
- CERKL (CERK like autophagy regulator)
- STMN1 (stathmin 1)
- MZB1 (marginal zone B and B1 cell specific protein)
- DNTT (DNA nucleotidylexotransferase)
- STAG3 (STAG3 cohesin complex component)
- CALML3 (calmodulin like 3)
- TRAT1 (T cell receptor associated transmembrane adaptor 1)
- CD7 (CD7 molecule)
- SLAMF1 (signaling lymphocytic activation molecule family member 1)
- CCR9 (C-C motif chemokine receptor 9)
- LTB (lymphotoxin beta)
- NEURL2 (neuralized E3 ubiquitin protein ligase 2)
- CD1A (CD1a molecule)
- CXorf65 (chromosome X open reading frame 65)
- CARMIL2 (capping protein regulator and myosin 1 linker 2)
- CD1E (CD1e molecule)
- PDE7A (phosphodiesterase 7A)
- ACSF3 (acyl-CoA synthetase family member 3)
- CD8B2 (CD8B family member 2)
- ADAMTS17 (ADAM metallopeptidase with thrombospondin type 1 motif 17)
- CBFA2T3 (CBFA2/RUNX1 partner transcriptional co-repressor 3)
- FAM240C (family with sequence similarity 240 member C)
- ARPP21 (cAMP regulated phosphoprotein 21)
- TRAF3IP3 (TRAF3 interacting protein 3)
- CD3D (CD3 delta subunit of T-cell receptor complex)
- CIB2 (calcium and integrin binding family member 2)
- HMGB2 (high mobility group box 2)
- PTPRCAP (protein tyrosine phosphatase receptor type C associated protein)
- TBC1D10C (TBC1 domain family member 10C)
- GPSM3 (G protein signaling modulator 3)
- PRMT7 (protein arginine methyltransferase 7)
- RAC2 (Rac family small GTPase 2)
- TESPA1 (thymocyte expressed, positive selection associated 1)
- ELOVL4 (ELOVL fatty acid elongase 4)
- TFDP2 (transcription factor Dp-2)
- CCL25 (C-C motif chemokine ligand 25)
- PPP2R3B (protein phosphatase 2 regulatory subunit B''beta)
- C17orf67 (chromosome 17 open reading frame 67)
- TCF7 (transcription factor 7)
- SH2D1A (SH2 domain containing 1A)
- SEPTIN6 (septin 6)
- LEF1 (lymphoid enhancer binding factor 1)
- PITPNM2 (phosphatidylinositol transfer protein membrane associated 2)
- BCL11B (BCL11 transcription factor B)
- SH3TC1 (SH3 domain and tetratricopeptide repeats 1)
- CD6 (CD6 molecule)
- C12orf42 (chromosome 12 open reading frame 42)
- UBASH3A (ubiquitin associated and SH3 domain containing A)
- APBB1IP (amyloid beta precursor protein binding family B member 1 interacting protein)
- RAG2 (recombination activating 2)
- PSMB11 (proteasome subunit beta 11)
- C14orf93 (chromosome 14 open reading frame 93)
- PTCRA (pre T cell antigen receptor alpha)
- ZAP70 (zeta chain of T cell receptor associated protein kinase 70)
- GMFG (glia maturation factor gamma)
- CEP128 (centrosomal protein 128)
- CD8B (CD8 subunit beta)
- TMIGD2 (transmembrane and immunoglobulin domain containing 2)
- CD2 (CD2 molecule)
- TMEM131L (transmembrane 131 like)
- NAT14 (N-acetyltransferase 14 (putative))
- SIT1 (signaling threshold regulating transmembrane adaptor 1)
- TBATA (thymus, brain and testes associated)
- LAT (linker for activation of T cells)
- RNASEH2B (ribonuclease H2 subunit B)
- EPHB6 (EPH receptor B6)
- DGKA (diacylglycerol kinase alpha)
- MCPH1 (microcephalin 1)
- ATP6AP1L (ATPase H+ transporting accessory protein 1 like (pseudogene))
- CD1D (CD1d molecule)
- PVRIG (PVR related immunoglobulin domain containing)
- SASH3 (SAM and SH3 domain containing 3)
- CD3E (CD3 epsilon subunit of T-cell receptor complex)
- HMHB1 (histocompatibility minor HB-1)
- FLT3LG (fms related receptor tyrosine kinase 3 ligand)
- CD3G (CD3 gamma subunit of T-cell receptor complex)
- SEPTIN1 (septin 1)
- VPREB1 (V-set pre-B cell surrogate light chain 1)
- CDKN2D (cyclin dependent kinase inhibitor 2D)
- SMPD3 (sphingomyelin phosphodiesterase 3)
- ADA (adenosine deaminase)
- SH2D7 (SH2 domain containing 7)
- CD8A (CD8 subunit alpha)
- CD1C (CD1c molecule)
- ARHGAP15 (Rho GTPase activating protein 15)
- GRAP2 (GRB2 related adaptor protein 2)
- DEF6 (DEF6 guanine nucleotide exchange factor)
- VAV1 (vav guanine nucleotide exchange factor 1)
- LRRC28 (leucine rich repeat containing 28)
- CD247 (CD247 molecule)
- PTPN7 (protein tyrosine phosphatase non-receptor type 7)
- E2F2 (E2F transcription factor 2)
